Organism: Mus musculus
Source: Alliance of Genome Resources disease annotations
Evidence codes: IEA electronic annotation

Associated genes (1):
- Sos1 (SOS Ras/Rac guanine nucleotide exchange factor 1): implicated via orthology, IEA based on SOS1 (Hsa)

Further genes annotated to more specific terms (1):
Rest

Disease: gingival fibromatosis
A gingival overgrowth characterized by benign, slowly progressive, nonhemorrhagic, fibrous enlargement of the oral masticatory mucosa.
Identifier: DOID:0060466
Synonyms: fibromatosis gingivae; gingival fibromatoses; hereditary gingival fibromatosis; hereditary gingival hyperplasia
Parent terms: is a gingival overgrowth; is a Mouth Abnormalities
Child terms with annotated genes: gingival fibromatosis 1 (1); gingival fibromatosis 5 (1)
